Gene list: dental caries
Species: Homo sapiens
Database: Harmonizome dataset GWASdb SNP-Disease Associations
Description: Localized destruction of the tooth surface initiated by decalcification of the enamel followed by enzymatic lysis of organic structures and leading to cavity formation. If left unchecked, the cavity may penetrate the enamel and dentin and reach the pulp. The three most prominent theories used to explain the etiology of the disease are that acids produced by bacteria lead to decalcification; that micro-organisms destroy the enamel protein; or that keratolytic micro-organisms produce chelates that lead to decalcification. (Experimental Factor Ontology, EFO_0003819)
Link: http://jjwanglab.org/gwasdb/gwasdb2/gwasdb2/go_trait/DOID:216
Set type: disease
Association: gene-disease associations by manual GWAS curation
Measurement: genetic association by data aggregation from genome-wide association and other genetic association studies

Genes (55):
- LYZL2 (lysozyme like 2)
- ABCG2 (ATP binding cassette subfamily G member 2 (JR blood group))
- RPS6KA2 (ribosomal protein S6 kinase A2)
- CDKN3 (cyclin dependent kinase inhibitor 3)
- PIP5K1B (phosphatidylinositol-4-phosphate 5-kinase type 1 beta)
- GABRP (gamma-aminobutyric acid type A receptor subunit pi)
- ADAMTS3 (ADAM metallopeptidase with thrombospondin type 1 motif 3)
- ATXN7L1 (ataxin 7 like 1)
- PROM1 (prominin 1)
- MPPED2 (metallophosphoesterase domain containing 2)
- AAMP (angio associated migratory cell protein)
- ABCB5 (ATP binding cassette subfamily B member 5)
- PLPPR5 (phospholipid phosphatase related 5)
- NT5DC1 (5'-nucleotidase domain containing 1)
- BOC (BOC cell adhesion associated, oncogene regulated)
- SIDT1 (SID1 transmembrane family member 1)
- PCDH9 (protocadherin 9)
- EXOC2 (exocyst complex component 2)
- RTEL1 (regulator of telomere elongation helicase 1)
- ELF4 (E74 like ETS transcription factor 4)
- FRMD4A (FERM domain containing 4A)
- IL17D (interleukin 17D)
- DYM (dymeclin)
- CTNNA3 (catenin alpha 3)
- FHIT (fragile histidine triad diadenosine triphosphatase)
- MAP3K7CL (MAP3K7 C-terminal like)
- CHST9 (carbohydrate sulfotransferase 9)
- SLC25A10 (solute carrier family 25 member 10)
- TEX14 (testis expressed 14, intercellular bridge forming factor)
- LOC100132731
- OPCML (opioid binding protein/cell adhesion molecule like)
- SCN9A (sodium voltage-gated channel alpha subunit 9)
- PVALB (parvalbumin)
- MYO16 (myosin XVI)
- PPM1E (protein phosphatase, Mg2+/Mn2+ dependent 1E)
- RAD51C (RAD51 paralog C)
- APBB2 (amyloid beta precursor protein binding family B member 2)
- MTMR4 (myotubularin related protein 4)
- KCNH1 (potassium voltage-gated channel subfamily H member 1)
- RNF43 (ring finger protein 43)
- TMC3 (transmembrane channel like 3)
- PLLP (plasmolipin)
- HDAC4 (histone deacetylase 4)
- MVB12B (multivesicular body subunit 12B)
- TRIM37 (tripartite motif containing 37)
- MYO5B (myosin VB)
- CYP2J2 (cytochrome P450 family 2 subfamily J member 2)
- SLC25A32 (solute carrier family 25 member 32)
- GPR39 (G protein-coupled receptor 39)
- NEDD9 (neural precursor cell expressed, developmentally down-regulated 9)
- HSF5 (heat shock transcription factor 5)
- PLS1 (plastin 1)
- RAB3C (RAB3C, member RAS oncogene family)
- WWC3 (WWC family member 3)
- EML1 (EMAP like 1)
